rDNA heterochromatin
Canis lupus familiaris, Gene Ontology annotations

A region of heterochromatin located at the rDNA repeats in a chromosome.

Identifier: GO:0033553
Synonyms: ribosomal DNA heterochromatin
Parent terms: is a heterochromatin
Aspect: cellular component
Evidence codes: IBA biological aspect of ancestor; IEA electronic annotation

Genes annotated directly (3):
- RRP8 (ribosomal RNA processing 8): located in, IEA
- NOP53 (NOP53 ribosome biogenesis factor): colocalizes with, IEA
- SIRT1 (sirtuin 1): is active in, IBA | located in, IEA
